Pseudoainhum
Homo sapiens, Enrichr library Rare Diseases AutoRIF Gene Lists

Set type: genes associated with a disease
Resource: https://amp.pharm.mssm.edu/geneshot/

Genes (30):
CCL1 CCL11 CCL2 CCL3 CCL5 CXCL10 CXCL11 CXCL9 CXCR3 FERMT1 GJA1 GJB2 GJB3 GJB4 GJB6 ITCH KRT16 KRT17 KRT6A KRT6B KRT6C LORICRIN MAL MARS1 MBTPS2
S100A8 S100A9 SLURP1 SRI TRPV3
